SIX6 (SIX homeobox 6)
Homo sapiens, ChEA3 tissue library, prostate

Content: genes co-expressed with the factor in samples of this tissue

Co-expressed genes (300):
SNRPGP18, RPL21P5, RP11-123C21.3, RP11-680L20.1, RP11-123C21.2, PHB1P13, EGLN3P1, CTD-2540L5.9, HMGB3P4, RP11-1012A1.10, RP11-56B16.1, TAS2R15P, RP11-1006G14.5, RP11-673D15.8, RP11-46I1.2, HMGB1P14, CTD-2017C7.3, TAS2R19, RNF113B, BTG1P1, RP11-211A18.2, PRH2, RPL32P26, KRR1P1, RP11-5N19.3,
SRMP2, GLIPR1L1, TAS2R50, RP11-263K4.1, MAB21L1, RP11-511H9.3, RP11-801G16.2, CYCSP2, RP11-474L23.3, RBMS2P1, RP11-545M17.2, RP11-340C20.3, RP11-69H7.4, GPR84, PTGDR, RP11-349G13.3, RP11-56H7.2, RP11-562A8.1, RP11-350D17.3, DDX18P1, RPSAP51, RP11-295B17.6, ARPC3P1, RP11-589M4.4, SNRPGP14,
RP11-155N3.4, CTF2P, RP11-793H13.12, SCML2P2, LRRC74A, RPL7AP2, RP11-408I18.9, UBE2CP1, RP11-611O2.6, RP11-2H8.4, RP1-196A12.1, RP11-433P17.1, MTND5P33, RPL27P12, HNRNPA1P34, RP11-266L9.6, CYCSP38, TRAJ29, RP11-120K18.3, HNRNPA1P5, OR5BJ1P, HNRNPA1P50, POLR3DP1, RPS20P31, TPSG1,
ASB9P1, RP11-185O21.1, NDUFB8P1, KDM4E, HNRNPA1P45, RP11-295D4.7, ARF1P2, AP000925.2, RPL17P40, RP11-210N13.1, HNRNPMP1, UBL5P4, FAM204CP, PPIAP6, OR2AJ1, NANOGNB, MZT1P1, RP13-672B3.5, RP11-673D15.9, PCNPP1, RP11-54J7.2, RPL35AP31, RP11-677M14.6, RP11-59H7.1, NANOGP8,
OR11H4, MMP21, RP11-173A8.2, GAPDHP61, KNOP1P2, AC124312.1, COX4I1P1, TRAJ26, RP11-86K22.1, HSPE1P18, RP11-956A19.1, RP11-64K10.1, RP11-145A3.4, PLET1, TECTA, MRPL57P8, RP11-1042B17.4, C12orf71, RP11-71C5.2, ZNF75BP, RPL21P1, PPP1R26P1, RP11-278C7.1, TRAJ52, RP11-1006G14.3,
RP11-330L19.2, POM121L13P, HMGN1P24, TRAV19, RP11-1110J8.1, RP11-17E4.1, RP11-8L18.3, TRAJ22, RP11-212D19.5, KRT19P4, RPS3AP42, RP11-75L1.2, BOLA3P1, EIF5A2P1, RP11-1029F8.1, RP11-175G14.2, RP3-419C19.2, RP11-59H1.1, AC110602.1, CTD-2313J17.3, RPL30P11, RP11-697N18.2, RP11-438N5.2, WBP1LP7, FAM186B,
RP11-109M19.4, TAS2R46, RP11-665C16.1, POLR2KP1, RP11-108M11.3, SHLD2P2, RP11-708L7.7, RP11-393I23.3, RP11-19J5.1, ATP5PBP5, HNRNPA1P29, PRB4, IGHVII-74-1, RP11-677N16.1, ATP5PBP1, RP11-428I12.1, NDUFB11P1, RPL21P136, DNM1P34, RP11-1042B17.2, PTPN2P1, TAS2R31, OR10AD1, RPL13P4, RP5-1163L11.2,
RP11-813P10.1, GOLGA8VP, CTD-2014B16.1, RP11-567O18.1, ADAMTS7P3, NRBF2P5, RP11-820K3.4, CLEC1B, RP1-261D10.1, MARK3P1, RP11-172C16.5, TRAJ3, DDI1, RP11-388E23.3, GOLGA8K, AP000647.3, CYCSP29, RP11-747E23.1, RP11-925D8.1, RP11-712L6.8, TRAJ48, DPRXP3, CLEC12A, RP11-119F7.6, QRSL1P3,
RPS26P56, RP11-129B9.2, SCGB1C1, ANO2, RLIMP1, MFAP1P1, PSMA3P1, DMAC1P1, NMNAT1P1, RP11-74D7.1, RP11-788M5.3, PROX2, RP11-326L17.1, NANOGNBP2, RP11-478C6.4, RP11-436M15.1, RP11-407N8.4, DTX1, RP11-843B15.3, TAS2R18P, TSHR, FAM181A, RP11-578F21.1, RPL21P109, DEUP1,
RP11-351N4.4, RP4-816N1.8, RP11-274J7.3, CTAGE3P, CACNA2D4, RPL23AP70, CCDC70, GOLGA8Q, RPS20P33, RP11-139F4.2, RP11-253I19.4, RP4-687K1.2, RP11-536C10.1, CTD-3236F5.1, RPL18P10, RP11-359M6.2, RP11-740D6.3, RP6-127F18.2, RP11-288K12.1, RP11-452D12.1, RP11-467D10.2, AC013286.1, RP11-109N23.5, TRAV4, TRAJ25,
SLC35E1P1, RPL21P8, OR56B3P, RP3-419C19.3, TRAJ6, RP11-325L12.3, IFIT1B, PIGHP1, RBM17P4, RP11-1017G21.3, RP11-242C24.3, ELOBP4, CTD-2566J3.2, RP11-666O2.1, TSSK4, RP11-166B2.9, RP11-680G24.7, RP11-958N24.4, DPPA5P4, SNX29P1, DSCAML1, RP11-528M18.3, CAP2P1, PAWRP1, PTTG1P1,
DHRS4L1, ADAM20, NANOGP7, RP4-631H13.5, TAS2R13, OR7E2P, RP11-627K11.3, TEX22, RP11-254B13.4, CNMD, HSP90AB4P, AP000654.5, RP11-47G11.2, PSMA2P1, NMTRQ-TTG12-1, SLC9A7P1, C16orf90, NANOGP4, AC138649.1, NDUFA3P2, OR8S21P, RPS26P52, MUC2, RP11-334E6.4, CILP
